Phenotype: absent pubis
Species: Mus musculus
Database: Mouse Genome Informatics, Mammalian Phenotype annotations of single-gene genotypes
Description: absence of the forward portion of either of the hipbones, at the juncture forming the front arch of the pelvis
Identifier: MP:0004691
Synonyms: absent pubic bone
Parent terms: is a abnormal pubis morphology

Genes whose perturbation gives this phenotype (3):
- Fgfr2 (fibroblast growth factor receptor 2): Fgfr2<tm1.1Dsn>/Fgfr2<tm1.1Dsn> PMID:10631169
- Alx4 (aristaless-like homeobox 4): Alx4<M1Yzcm>/Alx4<M1Yzcm> PMID:23979902
- Dh (dominant hemimelia): Dh/Dh<+> PMID:14444358
